Organism: Mus musculus
Source: Enrichr library MGI Mammalian Phenotype Level 4 2024
Set type: genes associated with a phenotype
Resource: http://www.informatics.jax.org/

Genes (17):
Defb1 Hpse2 Tac1 Upk2 Krt7 Htr3a Cald1 Zfyve26 Trpv4 Chrna3 Fbn1 Chrnb4 Chrm3 Esr2 Upk3a Slc3a1 Kcnma1

Gene list: Abnormal Urinary Bladder Physiology MP:0010386
